Organism: Staphylococcus aureus USA300
Source: iModulonDB, dataset staph_precise165
Method: independent component analysis of an RNA expression compendium
Expression variance explained: 0.57%

Member genes:
- cggR (USA300HOU_RS04180): transcriptional regulator [Transcription]
- gaP (USA300HOU_RS04185): aldehyde dehydrogenase [Carbohydrate transport and metabolism]
- pgK (USA300HOU_RS04190): phosphoglycerate kinase [Carbohydrate transport and metabolism]
- tpiA (USA300HOU_RS04195): triose-phosphate isomerase [Carbohydrate transport and metabolism]
- gpmI (USA300HOU_RS04200): 2,3-bisphosphoglycerate-independent phosphoglycerate mutase [Carbohydrate transport and metabolism]

iModulon: CggR iModulon
Regulator: CggR
Function: Carbon Metabolism
Category: regulatory
Overlap with the known regulon: precision 100%, recall 83%
